Basal cell, Bronchiole
Homo sapiens, CellMarker 2.0

Cell Ontology: CL:0000646
Papers: Smoking shifts human small airway epithelium club cells toward a lesser differentiated population. NPJ genomic medicine 2021 (PMID 34497273)
Tissue: Bronchiole
Condition: normal

Marker genes (1):
- KRT5 (keratin 5): experiment (PMID 34497273)
